# positive regulation of immunoglobulin mediated immune response

Organism: Mus musculus
Source: miEAA, miRPathDB GO Biological process mature

microRNAs (6):
mmu-miR-148a-3p, mmu-miR-148b-3p, mmu-miR-152-3p, mmu-miR-1960, mmu-miR-378a-3p, mmu-miR-509-5p
